Organism: Canis lupus familiaris
Source: Gene Ontology annotations
Aspect: molecular function
Evidence codes: IBA biological aspect of ancestor; IEA electronic annotation

Genes annotated directly (2):
- PRMT1 (protein arginine methyltransferase 1): enables, IEA; IBA
- PRMT8 (protein arginine methyltransferase 8): enables, IEA; IBA

Genes annotated directly: enables, IEA (7):
- A0A8I3P325
- CARM1 (coactivator associated arginine methyltransferase 1)
- LOC609469 (histone-arginine methyltransferase CARM1-like)
- METTL23 (methyltransferase like 23)
- PRMT2 (protein arginine methyltransferase 2)
- PRMT3 (protein arginine methyltransferase 3)
- PRMT6 (protein arginine methyltransferase 6)

GO term: protein-arginine omega-N asymmetric methyltransferase activity
Catalysis of the addition of a second methyl group to methylated peptidyl-arginine. Methylation is on the same terminal nitrogen (omega nitrogen) residue that was previously methylated, resulting in asymmetrical peptidyl-N(omega),N(omega)-dimethylated arginine residues.
Identifier: GO:0035242
Synonyms: protein arginine omega-N asymmetric methylase activity; protein arginine omega-N asymmetric methyltransferase activity
Parent terms: is a protein-arginine N-methyltransferase activity
